GO term: intracellular amino acid homeostasis
Species: Saccharomyces cerevisiae S288C
Database: Gene Ontology annotations
Description: A homeostatic process involved in the maintenance of a steady state level of amino acids within a cell.
Identifier: GO:0080144
Synonyms: cellular amino acid homeostasis
Parent terms: is a intracellular chemical homeostasis
Aspect: biological process
Evidence codes: IBA biological aspect of ancestor

Genes annotated directly: involved in, IBA (4):
YPQ1, ILT1, RTC2, YPQ2
